negative regulation of phospholipase C-activating G protein-coupled receptor signaling pathway
Mus musculus, Gene Ontology annotations

Any process that stops, prevents or reduces the frequency, rate or extent of phospholipase C-activating G protein-coupled receptor signaling pathway.

Identifier: GO:1900737
Synonyms: down regulation of G protein signaling, coupled to IP3 second messenger (phospholipase C activating); down regulation of G protein signalling, coupled to IP3 second messenger (phospholipase C activating); down regulation of G-protein coupled receptor signaling pathway coupled to IP3 second messenger; down regulation of G-protein signaling, coupled to IP3 second messenger (phospholipase C activating); down regulation of G-protein signalling, coupled to IP3 second messenger (phospholipase C activating); down regulation of phospholipase C-activating G-protein coupled receptor signaling pathway
Parent terms: is a negative regulation of G protein-coupled receptor signaling pathway; is a regulation of phospholipase C-activating G protein-coupled receptor signaling pathway
Regulates: negatively regulates phospholipase C-activating G protein-coupled receptor signaling pathway
Aspect: biological process
Evidence codes: IDA direct assay; IMP mutant phenotype; ISO sequence orthology

Genes annotated directly (2):
- Bicd1 (BICD cargo adaptor 1): involved in, IDA PMID:20164183; ISO
- Inpp5a (inositol polyphosphate-5-phosphatase A): involved in, IMP PMID:26051944
